# TMEM238L (transmembrane protein 238 like)

Organism: Homo sapiens
Source: LncTarD

Positively regulated targets (3):
- BCL2 (BCL2 apoptosis regulator): Cervical cancer, WNT/beta-catenin signaling pathway(+);cell proliferation(+);cell invasion(+);cell migration(+);apoptosis process(-); PMID 30372871
- CTNNB1 (catenin beta 1): Cervical cancer, WNT/beta-catenin signaling pathway(+);cell proliferation(+);cell invasion(+);cell migration(+);apoptosis process(-); PMID 30372871
- GFI1 (growth factor independent 1 transcriptional repressor): Hepatocellular carcinoma, ceRNA(miR-942_5p), cell migration(+);cell invasion(+); PMID 33489916

Negatively regulated targets (3):
- BAX (BCL2 associated X, apoptosis regulator): Cervical cancer, WNT/beta-catenin signaling pathway(+);cell proliferation(+);cell invasion(+);cell migration(+);apoptosis process(-); PMID 30372871
- GSK-3beta: Cervical cancer, WNT/beta-catenin signaling pathway(+);cell proliferation(+);cell invasion(+);cell migration(+);apoptosis process(-); PMID 30372871
- MIR942 (microRNA 942): Colorectal cancer, cell proliferation(-);cell metastasis(-);WNT/beta-catenin signaling pathway(+); PMID 29524886

Targets, other relation (1):
- VIM (vimentin): Gastric cancer, phosphorylation, cancer progression(-); PMID 29107103
